# IL-1 Signaling Pathway(Mus musculus)

Organism: Mus musculus (genes given as human orthologs)
Source: Harmonizome dataset WikiPathways Pathways 2014
Set type: pathway

Genes (36):
ELP1, RELA, MAP3K14, AKT1, IL1A, IRAK1, PTPN11, MAPK8, SIRPA, IL1RAP, TAB2, IL1R1, MAPK3, IL1B, MYD88, CAPNS1, IRAK3, PELI1, PRKCZ, TAB1, IRAK4, CAPN1, IL1RN, IRAK2, TRAF6,
PLCG1, MAP2K1, NFKB1, NFKBIB, SQSTM1, IL1R2, NFKBIA, CHUK, MAPK1, CASP1, TOLLIP

Link: http://www.wikipathways.org/instance/WP37_r69141
